# ZFX

Organism: Homo sapiens
Source: miEAA, TransmiR Transcription factors precursor

microRNAs (20):
hsa-mir-10396a hsa-mir-1226 hsa-mir-1302-11 hsa-mir-1302-2 hsa-mir-148b hsa-mir-3160-1 hsa-mir-3173 hsa-mir-3609 hsa-mir-3648-2 hsa-mir-3657 hsa-mir-3680-1 hsa-mir-4442 hsa-mir-4738 hsa-mir-590 hsa-mir-6501 hsa-mir-6749 hsa-mir-6750 hsa-mir-6766 hsa-mir-6859-1 hsa-mir-6889
